GO term: thiamine pyrophosphate binding
Species: Dictyostelium discoideum
Database: Gene Ontology annotations
Description: Binding to thiamine pyrophosphate, the diphosphoric ester of thiamine. Acts as a coenzyme of several (de)carboxylases, transketolases, and alpha-oxoacid dehydrogenases.
Identifier: GO:0030976
Synonyms: aneurine pyrophosphate binding; cocarboxylase binding; diphosphothiamin binding; thiamin pyrophosphate binding; TPP binding
Parent terms: is a vitamin binding; is a anion binding; is a cation binding; is a quaternary ammonium group binding; is a heterocyclic compound binding; is a sulfur compound binding
Aspect: molecular function
Evidence codes: IBA biological aspect of ancestor; IEA electronic annotation; ISS sequence or structural similarity

Genes annotated directly (5):
- odhA (2-oxoglutarate dehydrogenase E1 component): enables, IEA
- DDB_G0290557 (hypothetical protein): enables, IEA; IBA
- DDB_G0292402 (hypothetical protein): enables, IEA; ISS; IBA
- ogdh (2-oxoglutarate dehydrogenase, E1 subunit): enables, IEA
- ilvB (2-hydroxyphytanoyl-CoA lyase): enables, IEA
